Organism: Bos taurus
Source: Gene Ontology annotations
Aspect: biological process
Evidence codes: IBA biological aspect of ancestor; IEA electronic annotation; ISS sequence or structural similarity

Genes annotated directly (4):
- A0A3Q1LIK2: involved in, IEA; IBA
- C3H1orf146 (chromosome 3 C1orf146 homolog): involved in, IEA; ISS; IBA
- HORMAD1 (HORMA domain containing 1): involved in, ISS; IBA; IEA
- SYCE3: involved in, IEA; IBA

Genes annotated directly: involved in, IEA (8):
- SYCE1
- SHOC1 (shortage in chiasmata 1)
- C10H14orf39 (chromosome 10 C14orf39 homolog)
- TRIP13 (thyroid hormone receptor interactor 13)
- BAG6 (BAG cochaperone 6)
- SYCP1
- MEIOC (meiosis specific with coiled-coil domain)
- SYCE1L

Genes annotated directly: involved in, IBA (4):
TEX11, TEX12, TEX15, HORMAD2

GO term: synaptonemal complex assembly
The cell cycle process in which the synaptonemal complex is formed. This is a structure that holds paired chromosomes together during prophase I of meiosis and that promotes genetic recombination.
Identifier: GO:0007130
Synonyms: synaptonemal complex formation
Parent terms: is a cellular component assembly; is a chromosome organization involved in meiotic cell cycle; is a synaptonemal complex organization; part of homologous chromosome pairing at meiosis
